# GO0051054 positive regulation of dna metabolic process

Organism: Mus musculus
Source: miEAA, miRWalk GO mature

microRNAs (9):
mmu-miR-133a-3p mmu-miR-758-3p mmu-miR-1a-3p mmu-miR-15a-5p mmu-miR-223-3p mmu-let-7b-5p mmu-miR-324-3p mmu-miR-30e-5p mmu-miR-7b-5p
